Organism: Saccharomyces cerevisiae S288C
Source: Saccharomyces Genome Database phenotype annotations

Genes whose perturbation gives this phenotype (1):
- ERG6 (sterol 24-C-methyltransferase): null, classical genetics, catechol (1.6mg/ml), >2-fold increase in the levels of D-erythrose 4-phosphate in the null mutant treated with catechol c PMID:38450166

Phenotype: chemical compound accumulation: increased (D-erythrose 4-phosphate)
Parent terms: is a chemical compound accumulation: increased
